Pathway: Chondroitin sulfate proteoglycan catabolism (GACSC)
Species: Drosophila melanogaster
Database: FlyBase metabolic pathways
Identifier: FBgg0002061
Parent terms: subgroup of Glycoconjugate metabolism (GLYCJM)

Members (3):
- Hexo2 (Hexosaminidase 2)
- betaGlu (beta glucuronidase)
- Hexo1 (Hexosaminidase 1)
